Phenotype: Aplasia of the middle phalanx of the hand
Species: Homo sapiens
Database: Human Phenotype Ontology gene annotations
Description: Absence of one or more middle phalanx of a finger.
Identifier: HP:0010239
Synonyms: Absent middle bones of hand; Absent middle phalanges; Missing middle phalanges
Parent terms: is a Finger aplasia; is a Aplasia of the phalanges of the hand; is a Aplasia/Hypoplasia of the middle phalanges of the hand
Child terms with annotated genes: Absent middle phalanx of 5th finger (3); Absent middle phalanx of 3rd finger (1); Absent middle phalanx of 2nd finger (3); Absent proximal phalanx of thumb (1)

Genes with this phenotype in their diseases (2):
- LMNA (lamin A/C): heart-hand syndrome, Slovenian type (OMIM:610140)
- MEGF8 (multiple EGF like domains 8): MEGF8-related Carpenter syndrome (OMIM:614976, 2/5)

Further genes annotated to more specific terms (6):
GJA1, FIG4, NSDHL, ATP6V1B2, FGFR2, IFT140
